ZNF384 (zinc finger protein 384)
Homo sapiens, ChEA3 tissue library, endocrine glands

Content: genes co-expressed with the factor in samples of this tissue

Co-expressed genes (300):
FHIP2B, COASY, SH3GLB2, HNRNPA2B1, WDR6, ATN1, PRPF40B, LRCH4, HDAC7, SH2B1, PRR14, RSAD1, FUS, LLGL2, STAT6, ZMIZ2, CLBA1, MINK1, GSDMD, GTPBP6, STRADA, GPR108, ZNF512B, SMARCB1, MBD6,
CDK11B, PLD2, PXN, INO80E, PPP1R16A, PSME3IP1, RBM17, CCDC61, DUS1L, AGAP3, CH507-9B2.9, DNAJB2, RAB11FIP3, RAB11B, ZNF513, PHF11, MT-CO2, ZNF580, TLE5, PBX2, DCST2, APEX1, HNRNPA1, GTF2H4, USF2,
SNRNP70, NME5, INO80B, FBRS, HNRNPD, TYK2, ACBD4, CGGBP1, RETREG2, CCDC74B, SSH3, MAPRE3, THRA, VANGL2, ARHGAP33, MST1P2, PJVK, HNRNPUL2, CFAP298, IQCK, CTCF, TAF15, GGT7, FBXO44, APH1A,
PRKCSH, CSNK1D, NPEPL1, FLOT1, ZDHHC8, ZBTB4, TRADD, CNOT3, HNRNPA0, RHPN1, MLF2, INPP1, MEN1, RNF167, CCNO, RP11-163E9.2, KLHDC9, CPSF1, RING1, ZNF865, HNRNPA3, PYROXD1, TMEM106C, ABTB1, PRR12,
DDX42, TMEM214, MLLT6, PRSS16, PRKD2, ZNF692, NRSN2, F8A1, ATP13A1, CCDC92, PHF1, TEX261, CDK5RAP3, SLC25A23, IL17RE, SCRN2, NUBP1, LMF2, PPP1R12C, ARHGEF16, ABCA7, HNRNPH3, PGRMC2, UPF3A, PTMS,
GIT1, SSBP4, HTATSF1, CCDC9, CBX1, ARF5, PPARD, ARMC7, SF1, LAPTM4A, ZNF76, LSR, TAOK2, EFHD1, SIN3B, CBX7, RXRB, FAM241B, SLC39A13, SEPTIN8, EML3, DNAJC4, DVL3, HIRIP3, GORASP1,
SIGIRR, DAB2IP, IQCE, SMARCE1, TRIP10, TBCD, SLC5A6, TCEAL3, ZNF467, RHOT2, ZBTB14, DCTD, SORBS3, PPP6R1, UBE2E3, AKT1, STK11IP, CCHCR1, ITPK1, STK25, NCOR2, PHC1P1, MAP3K11, USP5, SPRYD3,
GNB3, SRRT, PPM1M, RUSF1, KANSL3, AC255361.1, PNN, DBI, LSM14A, DMRTC1B, TMEM94, SHARPIN, CCDC102A, PCGF2, SART1, MAP2K7, TAF1C, ENGASE, PRRC2A, TSC2, DOK4, TTC22, HNRNPH2, CNKSR1, CAPZB,
NDST2, DDRGK1, PDE4A, SAFB, DDX41, AAAS, ACTR1B, ZNF575, FHOD1, GTF2F1, CRTC1, MATCAP1, SRRM2, TMEM259, ILF3, RGL3, CYTH2, TAFAZZIN, PAK4, CAMSAP3, ANXA11, LRPAP1, PLVAP, CRELD1, ORMDL3,
ATG4B, HDAC6, GBA2, GNL1, ANO7L1, CLK2, NFATC4, PNMA1, SPCS2, CIRSR, EPHB6, RPL22, TMEM198B, ERCC5, XXCOS-LUCA11.5, RAB5B, ELMO3, MAPK15, DBNDD2, ODAD4, LTBP3, ZNF768, SUPT5H, DNPEP, MTMR9LP,
TSLIG3A, GABBR1, ZNF784, GRIK5, CDC16, MAPK13, NPIPA1, EIF3C, ZMYM3, EIF2B1, CIRBP, CTBP1, FRS3, NR1H2, DYNC2I2, U2AF2, ATXN2L, CPSF7, AC138969.4, GPS1, AP1G2, SLC22A17, EXOC7, DDR1, TM2D2,
CLPTM1L, RBPMS, EPCAM, DENR, CDK18, RP11-274B21.4, VPS16, PICK1, POLRMT, CIC, CSNK1G2, AC006449.1, AC006449.2, MBTPS1, RERE, NOXA1, HIP1R, FAM169BP, OSBPL7, KRCC1, ZFPM1, ZNF204P, DRC4, CAPNS1, SLC12A4
